Organism: Homo sapiens
Source: ChEA3 tissue library, innate immunity
Content: genes co-expressed with the factor in samples of this tissue

Co-expressed genes (300):
MTND3P19, RP11-149P14.1, AC062022.1, RP11-360A9.3, REG1CP, GAGE12C, GAGE12D, PAXBP1P1, AC083760.1, VN1R9P, RP1-154J13.2, RP11-745H7.1, USP17L14P, RP11-321L2.3, OR10AK1P, RP11-388M20.7, RP11-142L4.2, RP11-263I1.1, RBM48P1, RP11-136H13.2, CRYGB, RPIAP1, RPL7P2, FOXO1B, RP11-378I6.2,
RP11-485B17.12, BTBD16, CTD-3066C23.1, GHC-1077H7.2, CFHR2, CTD-2555K7.3, OR4C46, KRTAP1-1, RP11-44N17.2, GOLGA6L16P, LARP1BP2, OR9G1, TRIM51G, KRT18P37, NOS2P1, RP11-583F24.5, IGHV3-33-2, KRT8P6, RP4-659I19.1, PRM2, DUX4L29, RP11-174F8.1, DYNLL1P5, AC108059.1, FGF19,
HMGB3P30, NF1P7, OR4G2P, RPL7L1P1, VENTXP3, AK2P2, RP11-568G11.5, RP11-106M3.5, AC006355.3, GAGE12H, GOLGA6L11P, RP11-249L12.1, FRG2MP, RP11-302K17.3, OR6L2P, MTCO3P40, VN1R68P, ATP5PDP1, OR4F16, OR4F29, BCL9P1, KLF8P1, KCTD9P6, MTND2P15, OR52E5,
FAM90A6P, TAS2R1, DDX11L10, CTB-187L3.1, MTATP6P4, IGHVIII-13-1, SLCO6A1, SPATA31D5P, OR9L1P, CBX1P5, C12orf56, PADI3, RP11-144G6.13, FRG2IP, VN2R17P, MTCO1P48, RP11-738O11.9, MTND4P22, DEFB106B, AC018717.2, LCE6A, RP11-305F5.2, DEFB128, MTND1P27, OR4N5,
GSTA11P, MTND6P2, MTATP6P14, ACTG1P13, OR8B4, RP11-382F24.1, DGAT2L6, PRSS45P, CCER1, RP11-33E15.1, MTCYBP29, OR1D2, AC004911.2, RP11-15J23.1, RNF138P2, RP11-154D9.1, MTND4P1, AC092601.1, OR6C64P, CYP2A13, PEX12P1, RPL5P21, SMR3A, MTCO2P8, SPATA31D2P,
RP11-155N3.4, KRT127P, OR2M2, MTND5P3, MTCYBP1, OR2G6, PRELID1P2, KRTAP11-1, RP11-434C1.5, BRWD1P2, AC144838.2, OR51C4P, KRTAP10-3, RP11-690C23.3, RCC2P5, OR7E85P, AC018880.1, RPL31P60, PPP1R10P1, CH17-248H7.3, RP11-393N4.1, TAS2R16, WFDC6, RP11-24P24.1, OR8B1P,
MTND4P27, OR5AZ1P, LRRC52, AC073072.6, MTCO2P25, OR7E163P, RP11-464I4.1, OR51H2P, AC097499.2, MTCO2P6, OR13D2P, MTCYBP15, OR2T27, DEFB110, NPAP1P6, E2F4P1, WIZP1, KRTAP10-2, OR51J1, TRPC6P1, AC009310.1, TRAV9-1, RP11-336N8.2, MTCO1P8, RP13-278H16.2,
AC010967.1, OR51A2, MTCO1P45, RP11-136I13.2, YRDCP3, DEFB121, FGF16, OR10J7P, RP5-905H7.7, POM121L2, ENPP7P3, OR51A4, RP11-288D15.1, USP17L6P, RP11-326I11.1, HDGFL1, RP11-1003J3.1, RP13-526J3.1, FAUP2, HSPE1P14, AP000435.3, MTCO3P10, CDK2AP2P2, RP11-89A16.1, RP11-736K12.1,
RP11-983C2.1, MTCO3P38, OR2AP1, MTND4P29, GARIN6, PCNPP2, OR10D5P, MTCYBP16, RP11-2G17.1, MTND4P33, AC005794.1, SLC6A5, MTCYBP5, CYP2A6, AC007274.2, CYP4F24P, OR52Z1, NXPE4, CABS1, NKX6-3, RP11-380D15.2, ZNF734P, MTCYBP24, OR10A4, C4orf51,
RP11-5P18.11, RP11-140I16.2, CTD-2613O8.1, MTCO2P7, TRIM64FP, OR2M4, OR52H1, MTND5P27, ALG3P1, OR52J3, RP11-113C12.4, AC016991.1, RP11-74D3.2, AADACL4, PHB1P17, CEACAMP9, CTD-2089O24.2, MTND5P24, LELP1, RP4-666O22.3, RP11-200A13.1, RP11-454K7.2, OR10W1, PRR30, OPN5,
CUX2P1, GABRP, OR7E5P, AMTN, OR6N1, FAM197Y4, AC073464.6, HNRNPA1P31, NOTCH2P1, KB-1433G4.1, OR51P1P, RCBTB2P1, OR9G2P, RP11-281H11.2, RP11-696F10.1, OR2G1P, RP11-338I24.1, RP11-375A20.1, RP11-341A22.1, RP5-926E3.1, CRYGN, AC004866.3, TSPY10, RP11-629O19.1, AC010154.2,
KLK5, RP11-12D5.4, MRPL2P1, GABRB2, RP11-226P1.1, OR6C5P, CSN2, TTC39DP, MYCLP1, MTCO3P9, OR11H3P, OR3A4P, MTND2P18, MTND4P8, RP11-812E19.13, RPL18AP2, KLK8, WASF1P1, MTCYBP7, CACNA1S, GMNC, TENT5D, RP11-157F24.1, FBXW11P1, HNRNPDLP2

Transcription factor: ZNF705G (zinc finger protein 705G)
